# PABPC1L2B-AS1

Organism: Homo sapiens
Source: Enrichr library lncHUB lncRNA Co-Expression
Set type: genes whose expression correlates most with the named gene across public RNA-seq samples
Resource: https://amp.pharm.mssm.edu/lnchub/

Genes (100):
ABCC4, ADPRM, ADRB1, ANO7, ARFGAP3, ARFIP2, ARHGAP6, ATP6V1G1, BEND4, C19orf48P, CAB39L, CAMKK2, CANT1, CFAP69, CHRM1, CHRNA2, COQ6, CPLX3, CPNE4, CREB3L4, CUX2, DHRS7, ERGIC1, FAAH, FBXL8,
FBXO25, GLB1L2, GOLM1, H2AJ, HOMER2, HOXB13, KCNN2, KLK3, KLK4, LENG9, LMAN1L, LRRC26, MESP1, MTARC1, MTREX, NAAA, NANS, NEDD4L, NKX3-1, NPDC1, NWD1, OAZ3, OR51E2, PABPC1L2A, PABPC1L2B,
PCNX4, PDE9A, PDLIM5, PEX10, PGM3, PICK1, PIGH, PLPP1, PLPP6, PM20D2, PMEPA1, PNPLA7, POTEH, PPP3CA, PRAC1, PRAC2, RAB3B, RABEP2, RDH11, RFPL2, RWDD2A, SEC22C, SGSM3, SIM2, SLC30A4,
SLC44A4, SLC45A3, SMCO4, SPDEF, STEAP1, STEAP2, TESK2, TMEM121B, TMEM210, TMPRSS2, TMSB15A, TRIM36, TRIM68, TRPM4, TRPM8, TRPV6, TSPAN1, TUT7, TXNDC16, TXNRD2, YIPF1, ZNF350, ZNF613, ZNF615, ZNF761
